# Goblet cells, Villus

Organism: Mus musculus
Source: singleCellBase
Tissue: Villus

Markers, PMID 30988513 (4):
- Muc2 (mucin 2)
- Atoh1 (atonal bHLH transcription factor 1)
- Spdef (SAM pointed domain containing ets transcription factor)
- Tff3 (trefoil factor 3, intestinal)

Papers: A reinforcing HNF4-SMAD4 feed-forward module stabilizes enterocyte identity
